Organism: Homo sapiens
Source: Enrichr library Virus-Host PPI P-HIPSTer 2020
Set type: human proteins that interact, or are predicted to interact, with a virus or viral protein
Resource: http://phipster.org/

Genes (28):
VCAM1, APP, DYNLL2, YWHAH, YWHAZ, STAT3, GRB2, ATM, TP53, SRC, PABPC1, RB1, RBL2, YWHAE, BRCA1, DYNLL1, SFN, DNAL4, YWHAG, ELAVL1, YWHAB, ESR1, BAG3, CDK2, CSNK2A1,
RBL1, CD8A, YWHAQ

Gene list: Human gammaherpesvirus 8 ORF75
